ZNF30 (zinc finger protein 30)
Homo sapiens, ChEA3 tissue library, all tissues

Content: genes co-expressed with the factor in samples of this tissue

Co-expressed genes (300):
NPC1L1, AC004893.10, PHACTR2, OR2W6P, MORF4L1, RP11-42O15.2, MAPK1IP1L, ABCA11P, SBNO1, AC133644.3, IDH1, RO60, ZNF10, CXADR, TMEM41B, BAG4, NTMT2, SKP1, MZT2A, CBX5, NAE1, SUPT20HL2, ARPIN-AP3S2, RBBP4, SIAH3,
ACTG1P18, RP11-301G23.1, PSMB5, STARD3NL, RP11-58A17.2, DNAJA1, LSM12, RPL22P18, PAFAH1B2, EIF4E, CCT8, FGF12, RSPRY1, LIX1, VN2R1P, DNAJA2, SLC39A10, LARP1B, TSPAN6, CCDC126, THYN1, LDHB, LCORL, ZNF714, SRSF3,
SRGAP2C, ACAT2, RP5-891H21.5, PTCHD4, RP1-206D15.5, TMEM209, TMSB15B, AL590763.16, MAP3K4, ENAH, ACTL6B, CACUL1, FDFT1, ZNF286A, ZIC2, RFPL2, NAP1L3, FMO6P, SNRPN, SETBP1, WTAP, STMN1, FAM76A, ZNF449, ZNF883,
MORF4L1P4, BEX3, CDC7, PTBP2, CALM2, PSMA3, ERG28, STRAP, TRIM61, SUGT1, SRP9, FBXL2, GET1, ETNK1, ORC3, KIFBP, MRPL42, TMEM33, KCNK10, YY2, NR6A1, KLHL7, BZW1, LYSET, RCHY1,
COPS8, CCNB3, ILF2, IFT74, PEX13, TBL1XR1, TUBA1A, LGALSL, SUMO1, PAFAH1B3, SCOC, TRIM59, PLPPR1, TTC5, TTC4P1, PCNP, OR2D3, PAPSS1, RP11-654E17.2, HACD3, CNTNAP2, SLX4IP, MDH1, CHP1, GSTA4,
CSE1L, BCAS2, JAKMIP2, OSTC, FAAH2, CEP57L1, MARCKS, TRPC7, GAREM1, LIN7C, ZFAND6, XRCC5, ULBP3, PSMA2, VMA21, FAM234B, JKAMP, EIF2S1, VTA1, TRO, EIF2S3, CCNJP2, DLX1, KPNA2, VDAC2,
ZNF709, MORF4L2, PAPOLG, ZNF195, ZNF93, ARID2, SPDL1, MAGED1, MTCH2, MLLT11, PPP1CB, RP11-305O4.2, ZFP90, FXYD6, ARL13A, RWDD2A, NEDD1, AC008746.5, EIF1B, SAR1A, DPYSL2, ATAD1, DLX5, MAGED2, MRM2,
OBI1, AK3P3, ZNF334, VN1R1, SKIL, TP53BP1, ATPSCKMT, ANKMY2, EIF4EP2, GPBP1, NUTF2, DCAF13, CD200, RP11-556O9.4, BMS1P10, SANBR, SHROOM2, CTD-2224J9.8, CASP2, DLD, TMX1, AASDHPPT, TSN, COPB1, FAHD2A,
HSPE1-MOB4, SUMO2, SRGAP2B, DNAJC24, BLCAP, SMC3, HMGB3P24, AASS, TLK1, ATP5F1B, BMPER, TRIT1, DAAM1, ANAPC13, ZNF518B, PARPBP, PRDM5, RAB18, TMEM256P2, GABRB3, UBXN8, HMGCS1, VRK1, GABARAPL2, CCDC82,
RRAGB, PSMD11, C6orf62, HDAC2, SRSF10, LARP4, SHISA2, VSIG10, RAB11A, NREP, CIAPIN1, CTD-2311M21.2, TPI1, NAA15, SUCLA2, LRR1, ZNF555, TIMM21, LIN7A, MTMR8, UBE2B, APPL2, DCUN1D4, FBXO36, COQ5,
DERL2, BTF3L4, STARD4, UBE2G1, ST8SIA2, MED20, WDR73, PJA1, SUV39H2, RP11-611O2.3, APOO, CTC-359D24.3, OPN1SW, MIS12, ELOVL6, LARS1, VBP1, SPATA6, SLC25A5P2, IP6K2, DLX2, SLC6A15, HIBCH, DPH3, CTD-2562G15.2,
PSMD10, ATP6V1G1P7, THAP10, BIRC5, SPCS2, LINC02210, PLK4, ZMYND8, EEF1AKMT2, WDHD1, PFN2, ZNF121, ZNF462, IFT52, SSBP2, VEZF1P1, HSP90AA6P, DYNLT1, THUMPD1, BEX1, CCDC160, NIF3L1, RP4-635E18.9, CSNK2A2, POFUT3
